Curated Gene Ontology annotations of one organism
Evidence codes: IPI physical interaction

protein binding (molecular function, GO:0005515)
- P1 (Cytadhesin P1): enables, IPI with UniProtKB:B2BDZ7 PMID:21097617
- MPN142 (Cytadherence-involved protein): enables, IPI with UniProtKB:Q93Q04 PMID:21097617

Organism: Mycoplasmoides pneumoniae
